congenital hemolytic anemia
Mus musculus, Alliance of Genome Resources disease annotations

Hemolytic anemia due to various intrinsic defects of the erythrocyte.

Identifier: DOID:589
Synonyms: ANEMIA, NEONATAL HEMOLYTIC, FATAL AND NEAR-FATAL; congenital hemolytic anaemia; congenital hemolytic anemias; FAMILIAL HEMOLYTIC ANEMIA; hereditary hemolytic anaemia; Hereditary Hemolytic Anemia
Parent terms: is a physical disorder; is a hemolytic anemia
Child terms with annotated genes: overhydrated hereditary stomatocytosis (1); dehydrated hereditary stomatocytosis (3); X-linked congenital hemolytic anemia (1); hereditary spherocytosis (16); congenital dyserythropoietic anemia (10); hereditary elliptocytosis (5); hemoglobinopathy (81); congenital nonspherocytic hemolytic anemia (19); glucosephosphate dehydrogenase deficiency (5)
Evidence codes: IEA electronic annotation

Associated genes (9):
- Hbb-bs (hemoglobin, beta adult s chain): implicated via orthology, IEA based on HBB (Hsa)
- Slc4a1 (solute carrier family 4 (anion exchanger), member 1): implicated via orthology, IEA based on SLC4A1 (Hsa)
- Rhd (Rh blood group, D antigen): implicated via orthology, IEA based on RHCE (Hsa)
- Hbb-bh2 (hemoglobin beta, bh2): implicated via orthology, IEA based on HBB (Hsa)
- Hbb-bt (hemoglobin, beta adult t chain): implicated via orthology, IEA based on HBB (Hsa)
- Gpi1 (glucose-6-phosphate isomerase 1): implicated via orthology, IEA based on GPI (Hsa)
- Gsr (glutathione reductase): marker via orthology, IEA based on GSR (Hsa)
- Hbb-b2 (hemoglobin, beta adult minor chain): implicated via orthology, IEA based on HBB (Hsa)
- Hbb-b1 (hemoglobin, beta adult major chain): implicated via orthology, IEA based on HBB (Hsa)

Further genes annotated to more specific terms (112):
- Hfe (homeostatic iron regulator)
- Atp11c (ATPase, class VI, type 11C)
- Cfb (complement factor B)
- Gstm6 (glutathione S-transferase, mu 6)
- Hamp2 (hepcidin antimicrobial peptide 2)
- Cttn (cortactin)
- Cd36 (CD36 molecule)
- Cyb5r1 (cytochrome b5 reductase 1)
- Hbb-y (hemoglobin Y, beta-like embryonic chain)
- Gstm2 (glutathione S-transferase, mu 2)
- Cdan1 (codanin 1)
- Slc4a4 (solute carrier family 4 (anion exchanger), member 4)
- Cd40lg (CD40 ligand)
- Pklr (pyruvate kinase liver and red blood cell)
- Mthfr (methylenetetrahydrofolate reductase)
- Cyb5a (cytochrome b5 type A (microsomal))
- Gstm1 (glutathione S-transferase, mu 1)
- Gh (growth hormone)
- Racgap1 (Rac GTPase-activating protein 1)
- Slc4a11 (solute carrier family 4, sodium bicarbonate transporter-like, member 11)
- Tnf (tumor necrosis factor)
- C3 (complement component 3)
- Tpi1 (triosephosphate isomerase 1)
- Sftpa1 (surfactant associated protein A1)
- Ammecr1 (AMMECR nuclear protein 1)
- Tgfb1 (transforming growth factor, beta 1)
- Hba-a2 (hemoglobin alpha, adult chain 2)
- Slc4a7 (solute carrier family 4, sodium bicarbonate cotransporter, member 7)
- Gata1 (GATA binding protein 1)
- Cyp2c37 (cytochrome P450, family 2. subfamily c, polypeptide 37)
- Col1a1 (collagen, type I, alpha 1)
- Gch1 (GTP cyclohydrolase 1)
- Gclc (glutamate-cysteine ligase, catalytic subunit)
- Pgf (placental growth factor)
- Bcl11a (BCL11 transcription factor A)
- Hba-a1 (hemoglobin alpha, adult chain 1)
- G6pdx (glucose-6-phosphate dehydrogenase X-linked)
- H2-Ab1 (histocompatibility 2, class II antigen A, beta 1)
- Spta1 (spectrin alpha, erythrocytic 1)
- Nos3 (nitric oxide synthase 3, endothelial cell)
- Vegfa (vascular endothelial growth factor A)
- Hbb-bh0 (hemoglobin, beta, pseudogene bh0)
- Apoe (apolipoprotein E)
- Gss (glutathione synthetase)
- Il1a (interleukin 1 alpha)
- Ppp1r15a (protein phosphatase 1, regulatory subunit 15A)
- Cyp2c29 (cytochrome P450, family 2, subfamily c, polypeptide 29)
- Hba (hemoglobin alpha chain complex)
- F3 (coagulation factor III, tissue factor)
- Cyp2c38 (cytochrome P450, family 2, subfamily c, polypeptide 38)
- Apob (apolipoprotein B)
- Hp (haptoglobin)
- Gpx1 (glutathione peroxidase 1)
- Diaph3 (diaphanous related formin 3)
- Piezo1 (piezo-type mechanosensitive ion channel component 1)
- Tert (telomerase reverse transcriptase)
- Ephb4 (Eph receptor B4)
- Cyp2c39 (cytochrome P450, family 2, subfamily c, polypeptide 39)
- Ifng (interferon gamma)
- Kif23 (kinesin family member 23)
- Ins1 (insulin I)
- Igfbp3 (insulin-like growth factor binding protein 3)
- Add2 (adducin 2)
- Slc4a5 (solute carrier family 4, sodium bicarbonate cotransporter, member 5)
- Kcnn4 (potassium intermediate/small conductance calcium-activated channel, subfamily N, member 4)
- Cyp2c50 (cytochrome P450, family 2, subfamily c, polypeptide 50)
- Lpin2 (lipin 2)
- Il6 (interleukin 6)
- Il10 (interleukin 10)
- Ackr1 (atypical chemokine receptor 1)
- Sec23a (SEC23 homolog A, COPII coat complex component)
- Epb42 (erythrocyte membrane protein band 4.2)
- Piezo2 (piezo-type mechanosensitive ion channel component 2)
- Klf1 (Kruppel-like transcription factor 1 (erythroid))
- Slc4a9 (solute carrier family 4, sodium bicarbonate cotransporter, member 9)
- Mdfic (MyoD family inhibitor domain containing)
- Alb (albumin)
- Slc4a10 (solute carrier family 4, sodium bicarbonate cotransporter-like, member 10)
- Lbr (lamin B receptor)
- Alad (aminolevulinate, delta-, dehydratase)
- Gstm3 (glutathione S-transferase, mu 3)
- Ank1 (ankyrin 1, erythroid)
- Cyb5r3 (cytochrome b5 reductase 3)
- Sptb (spectrin beta, erythrocytic)
- Rhag (Rh associated glycoprotein)
- Atrx (ATRX, chromatin remodeler)
- Sec23b (SEC23 homolog B, COPII coat complex component)
- Nppb (natriuretic peptide type B)
- Slc4a2 (solute carrier family 4 (anion exchanger), member 2)
- Slc4a8 (solute carrier family 4 (anion exchanger), member 8)
- Slc4a3 (solute carrier family 4 (anion exchanger), member 3)
- G6pd2 (glucose-6-phosphate dehydrogenase 2)
- Hk1 (hexokinase 1)
- Pecam1 (platelet/endothelial cell adhesion molecule 1)
- Hbb-bh1 (hemoglobin Z, beta-like embryonic chain)
- Hbb (hemoglobin beta chain complex)
- Pon1 (paraoxonase 1)
- Hbs1l (Hbs1-like (S. cerevisiae))
- Epb41 (erythrocyte membrane protein band 4.1)
- Gstt1 (glutathione S-transferase, theta 1)
- Cdin1 (CDAN1 interacting nuclease 1)
- Ins2 (insulin II)
- Hmox1 (heme oxygenase 1)
- Hmbs (hydroxymethylbilane synthase)
- Ak1 (adenylate kinase 1)
- Rr320
- Il1b (interleukin 1 beta)
- Man2a1 (mannosidase 2, alpha 1)
- Nt5c3 (5'-nucleotidase, cytosolic III)
- Mbl2 (mannose-binding lectin (protein C) 2)
- Hamp (hepcidin antimicrobial peptide)
- F2 (coagulation factor II)
